Organism: Mus musculus
Source: Gene Ontology annotations
Aspect: biological process
Evidence codes: IBA biological aspect of ancestor; IDA direct assay; IEA electronic annotation; IMP mutant phenotype; ISO sequence orthology; ISS sequence or structural similarity

Genes annotated directly (16):
- Acp5 (acid phosphatase 5, tartrate resistant): acts upstream of or within, IMP (negatively regulates interleukin-12 production) PMID:11168643
- Arrb2 (arrestin, beta 2): involved in, IMP PMID:16378096
- C1qbp (complement component 1, q subcomponent binding protein): involved in, ISS; ISO
- Ccr7 (C-C motif chemokine receptor 7): acts upstream of, IMP PMID:20176793
- Cmklr1 (chemerin chemokine-like receptor 1): involved in, IMP PMID:15753205
- Il10 (interleukin 10): acts upstream of or within, IMP PMID:15240714
- Irak3 (interleukin-1 receptor-associated kinase 3): involved in, IMP PMID:12150927; IEA; ISO
- Jak3 (Janus kinase 3): involved in, IMP PMID:16020505
- Nfkb1 (nuclear factor of kappa light polypeptide gene enhancer in B cells 1, p105): acts upstream of or within, IDA PMID:14568984
- Nlrc3 (NLR family, CARD domain containing 3): involved in, IMP PMID:22863753
- Nod2 (nucleotide-binding oligomerization domain containing 2): acts upstream of or within, IDA (negatively regulates interleukin-12 production) PMID:15220916; IMP (negatively regulates interleukin-12 production) PMID:15220916; IMP PMID:16949315
- Pibf1 (progesterone immunomodulatory binding factor 1): involved in, IEA; ISO
- Slamf1 (signaling lymphocytic activation molecule family member 1): involved in, IEA; ISO
- Tigit (T cell immunoreceptor with Ig and ITIM domains): involved in, IBA; ISO; ISS PMID:19011627
- Tlr2 (toll-like receptor 2): acts upstream of or within, IMP PMID:16949315
- Tnfrsf9 (tumor necrosis factor receptor superfamily, member 9): acts upstream of or within, IMP PMID:18640726

Genes annotated directly: involved in, ISO (4):
Thbs1 Mefv Tlr8 Lilra5

GO term: negative regulation of interleukin-12 production
Any process that stops, prevents, or reduces the frequency, rate, or extent of interleukin-12 production.
Identifier: GO:0032695
Synonyms: down regulation of interleukin-12 production; down-regulation of interleukin-12 production; downregulation of interleukin-12 production; negative regulation of IL-12 production
Parent terms: is a negative regulation of cytokine production; is a regulation of interleukin-12 production
Regulates: negatively regulates interleukin-12 production
